Kinase: ROS1 (ROS proto-oncogene 1, receptor tyrosine kinase)
Species: Homo sapiens
Database: KEA3, STRING.bind library
Content: physical partners from STRING

Interacting proteins (36):
PTPN6, CBLB, PATJ, GRAP, EGFR, ERBB3, SHC3, GRB2, ADGRL1, CRKL, ABL1, ARL15, PDZD2, CBLC, LNX1, GRAPL, SHC1, A1BG-AS1, ERBB2, CRK, BIRC6, MAGI3, CBL, IGDCC3, SHC4,
ARF6, PTPN11, GRID2IP, CASK, ERBB4, DLG5, SHC2, FAF1, DDB2, GRAP2, SGK3
